Transcription factor: ZNF350 (zinc finger protein 350)
Species: Homo sapiens
Database: ChEA3 tissue library, muscle
Content: genes co-expressed with the factor in samples of this tissue

Co-expressed genes (300):
CLEC2B, PHAX, RSRC1, DUSP11, THUMPD2, TASP1, CCDC59, RPS27L, SRFBP1, CFAP300, EAPP, BLZF1, SLC66A1LP, ESF1, TRMO, PPIL4, ANAPC10, FRG1CP, CD58, YAE1, CDC40, RP11-305M3.2, ZNF830, FRG1, CRIPT,
CFAP36, DRC9, PDCD10, AL592183.1, ATG12, ZNF226, NRBF2, ZNF461, FAM204A, CYP20A1, LY96, TVP23C, EFCAB10, ARL14EP, EEF1AKMT1, CWF19L2, PPIL3, FAM133B, CDK7, PTRH2, RP11-632K20.7, ATG3, NMI, NOC3L, SPESP1,
LSM8, MED31, SRP19, CDC26, CCNH, WASHC3, RPS18P6, RPS3P6, RP11-234A1.1, RP11-69L16.5, RPS18P12, SUMO4, FTLP2, CTD-3236F5.1, TGS1, RP11-471B18.1, FTLP3, RPL12P15, RP11-214O14.1, LSM6, RP11-466H18.1, RPL26P19, TFB1M, TAF12, PDCL,
RPL18AP3, PIBF1, RP11-346C16.4, RPL32P29, RPL21P131, RP11-267J23.1, RPL31P49, LAMTOR3, FRG1BP, RPL7P12, CTD-2061E19.1, BRIX1, MITD1, RPS18P13, RPS19P3, RP3-476K8.4, ZNF277, RPS12P26, NGDN, CKLF, RP11-452N17.1, NACA2, NDUFC2-KCTD14, PSMC1P5, AC092798.2,
OSTCP1, RP11-613F7.1, RPL3P8, RPL3P4, RP11-466F5.9, ODR4, RP1-102E24.1, AC093142.2, PIERCE2, UTP23, TRAPPC2B, RP11-94D20.1, RPL21P10, RPS3AP5, RP11-405L18.4, RP11-383G10.3, RP11-336N8.3, RP11-570G20.1, AC006445.7, SS18L2, MRPS36P1, RPS4XP22, RPLP1P11, CASP1, FAM133DP,
RPS12P23, RP11-247I13.3, AK6, RP11-30K9.1, RP3-406A7.3, AC005480.1, RP11-289K10.1, RPL31P3, ERGIC2, SFR1, RPL23AP38, RP11-112J1.1, RPL34P31, DERL2, HSF2BP, RPL6P27, NACA3P, DPY30, ALG5, CTC-209L16.1, RP11-692N5.2, AC004453.8, RPL21P4, RPS3AP47, RP11-25I15.1,
RPL34P27, RP11-151F5.2, RP11-389O22.4, RPL34P18, RPL7P24, RP11-466F5.3, CTD-3035D6.1, AC006386.1, AC012005.1, RP3-423B22.5, CTD-3193K9.1, RPL21P126, RP1-249H1.3, CSTA, RP11-216N21.2, RP11-572P18.1, RP11-77G22.2, RP11-235D19.2, RPL34P34, AC009414.1, RP11-26H16.1, RPS18P9, RPL36AP40, RP11-9D8.1, DNAJC15,
PFDN4, RP4-612B18.1, RP11-314A20.1, RPL7P16, RP11-416H1.1, ZBTB8OSP2, RP11-458F8.3, RP11-34P1.2, GTF2B, GTF2H5, RP11-118F2.2, RP11-244J10.1, RP11-624L12.1, CWC25, LSM5, CTD-2287O16.1, RPL21P44, AC017080.1, RP11-330L19.2, RPL5P8, RP11-203F10.6, RPS15AP11, RP11-454H13.1, RFC1, RP1-40G4P.1,
RP11-555K12.1, C4orf33, RPL34, SEC62, DNAJC19P9, RP4-756H11.5, RPL37P6, COMMD6, AC092155.1, RPL12P17, RPL3P1, EEF1A1P41, RPL12P1, RP11-106M7.4, RP1-228H13.1, RPL7P61, RPS27P23, CARD16, MAGOHB, RPL7P51, C2orf76, RPL34P6, RP11-169K16.8, RP11-613M5.2, RPL21P18,
IFT74, RP11-10G12.1, RPL21P111, FRG1JP, RP11-20O24.1, RP11-546B8.5, CHMP5, CTB-1048E9.7, MIER1, RPL3P6, RBM34, RP1-181J22.1, CTC-232P5.4, EXOSC1, IFT25, TSLIG1, CFAP96, RPL21P7, TANK, SC22CB-1E7.1, MRPL22, ZCCHC7, AC144530.1, RP11-133K1.1, RP11-445N18.3,
RP11-120J4.1, RP4-612B15.2, RP13-235E23.1, ZUP1, TMA16, CTD-2301A4.3, RPL21P5, RP11-496H15.2, RP11-159H3.1, AC017079.4, AC025750.5, AC002075.4, AC111155.1, RP11-400K9.1, RPL12P12, RP1-182O16.1, RP11-665C16.9, RP11-448G4.2, RPL35P9, LEO1, SDF2, RP11-832N8.1, RP11-112N23.1, RPL3P3, SNW1,
CTB-63M22.1, SHOC2, RP1-140J1.4, ISY1, CTB-88F18.3, TMCO1, RPL7P58, ADPRM, PTS, SDAD1P1, ZNF14, CIRSR, RP11-347C18.1, CCDC174, RPL31P11, RPS19, SCFD1, TVP23B, RP4-706A16.3, POLR2K, TMEM35B, MORN2, RP11-7F17.1, PIGF, RPL3P7
